Organism: Homo sapiens
Source: ChEA3 tissue library, upper GI
Content: genes co-expressed with the factor in samples of this tissue

Co-expressed genes (300):
TNXA, RP11-548K23.11, OR6C1, TRMT112P3, CCNA1, KCTD9P1, SLC2A7, LINGO4, CTD-2165H16.3, PFKFB1, PPIAP11, METTL15P1, CTD-2528L19.3, USP2, RP11-644F5.17, OTX2, RPL7P31, RPS29P6, ANKRD30BP3, AC008280.1, RPL7P10, RP11-218F4.2, WDR87, KIF4B, GAS2L1P2,
RP11-517P14.7, PHOSPHO2, RCC2P4, AC068137.13, RP11-378G13.2, RP13-1032I1.10, RPL12P14, GSTA5, AC139103.1, RP11-65B23.3, RP11-603B24.1, USP40, HNRNPCP1, ZSWIM5P1, GOLGA8H, TXNDC2, HSPD1P8, NRGN, AC110299.5, RPS13P2, ABHD6, GJD3, CYP2D8P, ACTN4P1, LGMNP1,
RP11-173E2.1, MPRIPP1, SPATA31F1, RAP2CP1, GOLGA2P11, FSHR, OR13D1, NUS1P3, RHOQP3, HAUS6P1, GUCA1B, RBMX2P5, AC104131.1, P2RY12, NR2C2, AKAP3, CTNS, HNRNPLP2, BTBD6, RP11-101E3.5, RP11-805F19.4, RP11-295K3.1, HMGN2P3, FPR3, RP1-164F3.8,
RP11-4M23.4, H3P44, MITF, FAM120A2P, RP11-278C7.1, AP000563.2, MYBL1, DCLRE1B, RP11-665C16.9, UBTF, TREML4, KRT18P5, AC004692.5, TNFSF18, RP11-113A11.1, RPS3AP43, PIWIL1, ID2, SUMO2P17, RP11-459D22.1, MTND3P22, CT45A7, RAD51AP1, RPL23AP41, SERPINA5,
NUAK1, CCN2, BAZ1B, AC243687.1, SPRTN, RP11-295B17.6, HCN4, AIM2, OR6M2P, AC093716.1, GPR32, RP4-665N4.4, ANO2, RP11-514O12.4, ATG9A, IRAK1BP1, STK24, ABHD5, RP11-603J24.9, MUS81, NIF3L1, POLR2D, CHTF18, HTR4, TMEM140,
FOXO3B, PLEKHB1, HPS6, CSMD2, SEMA6C, C21orf58, RAB29, F8A2, GABRQ, PFN4, GPATCH8, NUCKS1P1, FZD4, CITED4, GEN1, ST13P2, SAP30BP, TGFBR1, NMT1, MTCO1P12, TMEM63C, PSRC1, MUCL1, DHX35, BMX,
MTND4LP30, MEIOB, RACGAP1, NEDD8-MDP1, LHCGR, ANKRD20A1, DGKH, ENO1P4, POLR3H, FKRP, SSC4D, KNL1, CD5, RAMP3, ZXDA, ZIC2, TRAF3, GPR180, MAGOHB, PNPLA5, MRC1, RP11-23F23.3, ZNF574, GGT1, LRRFIP1P1,
HLA-F, RTEL1-TNFRSF6B, MTCO1P24, FUCA1, CYP2J2, ZNF783, ZFYVE28, HLCS, HIPK1, MPPE1, SYNE3, RP11-887P2.3, RDM1, CTAGE7P, E2F7, ACP2, SKA3, IBSP, CDC25C, RP11-330L19.2, RNF103-CHMP3, KNSTRN, P4HA2, GAPDHP68, CYP21A2,
TEAD4, DIO3, NRF1, DLGAP5, CTD-2158P22.1, RPS12P26, EEF1A1P38, RP11-1134I14.2, KBTBD4, LHX6, ATP5MGL, MAN2B2, CPLANE2, CH17-296N19.1, MELK, TOP2A, PPP1R16B, ADCY3, PM20D1, TICRR, IQCF3, RP11-442P12.2, BORCS8, RP11-149F8.3, GABRA2,
ZNF491, TNFRSF13B, ZNF582, HMMR, NDUFAF6, SCARB1, CTD-2319I12.10, EIF4EP5, RP5-1092L12.2, ARL6IP1P2, RP11-715L17.1, RP11-324F21.1, VIT, EXOC2, CDKN2C, VAPB, RP11-269G24.8, SOAT1, ARHGAP44, RABGGTB, CRK, PIPSL, SUSD4, RPS4XP22, NUF2,
HMGN1P3, RRM2, PRR13P2, PCDHGA7, FPGS, LARP1BP1, RP5-1187M17.10, RP11-402J6.3, CC2D1B, RP11-369G6.2, SPC24, AC004381.6, CDT1, ELF5, BRPF1, PPP1R3G, TRIM39, NCAPG, METTL5, RP11-226L15.1, GADD45B, ASPM, KCNMB3P1, TACR1, CTC-325H20.7,
DCST2, RBMX, RP11-467H10.1, LBH, CTD-2262B20.1, SYCE2, RPEL1, TMEM60, CUEDC1, MARCO, MTCO2P19, DNM1P47, OR7A17, HNRNPF, AC255361.1, BIRC5, NCKAP1, GNPTAB, TLR8, ARHGAP19, MELTF, SGO1, STAT5B, CTA-351J1.1, HRAS

Transcription factor: MLX (MAX dimerization protein MLX)
